Organism: Homo sapiens
Source: Harmonizome dataset DrugBank Drug Targets
Set type: drug
Association: protein-drug associations by manual literature curation
Measurement: association by literature curation

Genes (3):
- ADRB1 (adrenoceptor beta 1)
- ADRB2 (adrenoceptor beta 2)
- COMT (catechol-O-methyltransferase)

Gene set: Dobutamine
A catecholamine that is 4-(3-aminobutyl)phenol in which one of the hydrogens attached to the nitrogen is substituted by a 2-(3,4-dihydroxyphenyl)ethyl group. A beta1-adrenergic receptor agonist that has cardiac stimulant action without evoking vasoconstriction or tachycardia, it is used as the hydrochloride to increase the contractility of the heart in the management of acute heart failure. (Chemical Entities of Biological Interest Ontology, CHEBI_4670)
Link: http://www.drugbank.ca/drugs/DB00841
